Organism: Homo sapiens
Source: ChEA3 tissue library, adipose
Content: genes co-expressed with the factor in samples of this tissue

Co-expressed genes (300):
MAP7D1, MAP3K11, CRIP2, TLE5, RNPEPL1, KANK3, WBP2, CCDC61, CD81, ADAM15, GPX4, SLC2A4RG, TCEA2, SLC2A8, TRIM8, PPP1R14A, ZDHHC1, PPP1R12C, TMC6, DCAF15, MIR1199, ABI3, EGFL7, RHPN1, JUP,
RAD23A, CCDC124, SLC37A1, STX4, CCNP, DBNL, NCAPH2, TRIM47, RAB3IL1, IL34, HYAL2, ATP6V0C, ARAF, TTLL10, PARD6A, SLC12A7, KHK, LHPP, KIF17, PALM, PTOV1, ACBD4, RADIL, ANXA11, EBF4,
REM1, ZBTB7B, NOS3, SH2D3C, SPMIP6, ZFYVE21, PKN3, SIPA1, EPN1, DUS1L, CLTB, N4BP3, RFX1, RALGDS, GIT1, ZNF467, TESC, VWA1, PKIG, HSPA12B, DAB2IP, SPI1, DDRGK1, GNB2, TUT1,
ALDH16A1, EML3, LRP5, CLASRP, RHOT2, GFRA3, INF2, LMF2, SGF29, TRMT2A, MAPRE3, PACS2, LENG1, PALD1, GABRD, MAP3K10, LYL1, NHERF2, SLC49A3, HMG20B, PTP4A3, CHRD, TNFRSF8, CORO7, SCNN1D,
NPEPL1, BST2, RANBP3, DAZAP1, KCNQ4, LMTK1, HAAO, CRACDL, SH3GLB2, SYNGR2, KIFC3, UCKL1, SPAG7, BATF, LIPE, FKBP8, TMEM219, TSKS, SUN2, INPP5E, BAD, OTUD5, TRIP10, ARHGAP45, IFI27,
CPNE2, EGLN2, KIF26A, GRK2, AGPAT2, ARHGEF40, GSDMD, ARHGEF1, RABL6, ARHGAP4, COLEC11, TNFSF12, RNF167, FOXP4, TBC1D9B, ALDH3A1, DDAH2, SPSB3, EXD3, ZNF358, PDE4A, TSC2, SNX15, LRSAM1, ART5,
TYROBP, TNNT3, TBKBP1, TMEM39B, DGKZ, NOC4L, OCEL1, FCN2, RPS16, PIM3, FUZ, MRPL53, MCOLN1, RHOC, RARRES2, ATP13A2, AKAP8, SCN1B, RASIP1, DNM2, PCGF2, PLA2G4B, CIZ1, EFCC1, SPNS2,
GPS1, DRC4, CEP131, STK40, C8G, SIGIRR, RPL28, CCM2L, SGTA, NFYC, PYCR2, DNAJC4, SEMA6B, PTPRN2, FES, ZBTB17, GUK1, NRG2, PNPLA2, NELFB, PEX14, ZNF362, BCAM, RXRA, YJU2,
ABCA3, TMEM175, KAT5, BOK, EIF1, SAFB, ABLIM2, TBC1D17, PRPF6, PRKD2, BAIAP2L2, ZFPL1, ADGRG1, CLDN5, TRPM2, UBXN6, PMF1-BGLAP, NTHL1, P2RY2, TLE2, TFPT, VASP, CIB2, SOD3, ZMYND15,
PEX11G, GHDC, TNK2, SEMA4C, AVPR2, JAG2, FCN3, HYI, ARL8A, CFD, DENND6B, RAB11B, ATOH8, MST1R, VEGFB, H1-10, GET4, TAB1, STARD8, NLRP6, REPIN1, GAL3ST1, LAMTOR2, BCL7C, MYH14,
RNF126, ARHGAP33, FBRSL1, AXIN1, CXXC1, LGI4, PRRG2, NOXA1, PITPNM2, FCGRT, CROCC, PSEN2, DOCK6, ARRDC1, ILKAP, MOB2, TMEM176B, TYK2, XAB2, PCSK4, KIF25, PTPN5, PAF1, CERS4, ZSCAN18,
SNCG, CLEC3B, MTMR14, LRP3, RP11-2C24.9, HEXIM2, ADM5, PPP1R16A, TINAGL1, POLR2E, FAAP20, VSIR, GIMAP1-GIMAP5, CATSPER3, SAXO4, MARCHF2, ZFTRAF1, CPSF4L, SOX13, WNT11, USF2, XRCC3, PMM1, NT5M, ABCA7

Transcription factor: TFEB (transcription factor EB)
